Compound: WAY-341444
Species: Homo sapiens
Database: Probes & Drugs

Targets (5):
- ALDH1A1 (aldehyde dehydrogenase 1 family member A1): biochemical pActivity 5.15
- KMT2A (lysine methyltransferase 2A): biochemical pActivity 4.65
- LMNA (lamin A/C): biochemical pActivity 4.45
- MAPT (microtubule associated protein tau): biochemical pActivity 4.9
- MEN1 (menin 1): biochemical pActivity 4.65
